Set: EP300-21415370-HL-1-MOUSE
Species: Mus musculus (genes given as human orthologs)
Database: Harmonizome dataset ChEA Transcription Factor Binding Site Profiles
Study: PMID:21415370
Set type: transcription factor binding site profile
Association: gene-transcription factor binding site profile associations from low-throughput or high-throughput transcription factor functional studies
Measurement: association by data aggregation

Genes (760):
A4GALT, ABCA4, ABCB5, ABHD10, ABHD12, ABLIM1, ACTL7B, ACTN2, ACTR3, ADAM19, ADAMTS15, ADAMTS5, ADAMTSL1, ADD3, ADI1, ADK, ADM, ADORA3, ADPRHL1, AFDN, AFF1, AGFG1, AHCY, AHNAK, AKAP6,
ALDH1A2, AMER2, AMPD3, ANGEL1, ANK1, ANKRA2, ANKRD1, ANKRD55, ANXA10, ANXA13, ANXA3, AOPEP, AP1S3, APOB, APOBEC4, APP, APTX, ARHGAP21, ARHGAP31, ARHGAP35, ARID1B, ARL4A, ARL4C, ARMC2, ARNT2,
ARPC3, ASAP1, ASB15, ASXL1, ATAD2B, ATG14, ATL1, ATP1A1, ATP1B1, ATP6V0E1, ATP6V1C1, ATP6V1G1, AUTS2, AXIN2, B3GLCT, B3GNT2, BACH2, BAG5, BAMBI, BANP, BARHL2, BARX2, BBOX1, BCAR1, BCL10,
BCL2L1, BCL2L11, BLCAP, BLK, BMPER, BRDT, BRF2, BTG1, C11orf91, C16orf95, C1orf21, C1QL2, CACNA1D, CACNB2, CAP2, CASKIN1, CAV1, CAVIN2, CBFA2T3, CBLB, CBLL1, CCDC81, CCL20, CCN2, CCN4,
CCNL1, CCT2, CCT7, CD55, CDC42EP3, CDC7, CDH13, CDH2, CDH26, CDK14, CDYL, CEMIP2, CENPN, CEP43, CERK, CFAP20, CGNL1, CHLSN, CHRM2, CHST11, CHST12, CIBAR1, CIRBP, CISD2, CLASP1,
CLDN12, CLDN23, CLIC5, CMIP, CMTM3, CMTM4, CNNM2, CNTN2, COBLL1, COG6, COG7, COL4A1, COL4A2, COL4A3, COL5A2, COQ2, COX17, CP, CPA5, CPED1, CPN1, CREB3L2, CRIP2, CRISPLD2, CRPPA,
CRYGD, CSF1, CSRP1, CSRP3, CTNNA1, CTTNBP2NL, CUX1, CXCL12, CYP51A1, CYRIA, CYRIB, DAAM1, DAG1, DBT, DCAF5, DCDC2C, DCLK3, DCP1B, DDC, DDR1, DENND2B, DGCR2, DGKB, DHX37, DIP2B,
DIP2C, DIPK2A, DISC1, DKK4, DLC1, DNAH5, DNAH8, DNAH9, DNTT, DOCK10, DPYSL3, DRD3, DTNA, DUSP29, DYNLRB1, EEPD1, EFCAB11, EGLN1, EHD4, EIF4ENIF1, EIPR1, ELK3, ELN, EMILIN2, EN1,
ENTREP1, EPB41L2, EPHA4, EPHB3, ERBB4, ERI1, ETL4, ETS2, ETV1, ETV6, EXOG, EXT1, EZR, F2RL1, FAM13C, FAM168A, FAM3C, FAM50B, FANCA, FBLN2, FBN2, FER, FEZ2, FGF12, FGF20,
FGFR1, FGFR3, FHOD3, FIG4, FIGN, FLRT2, FLRT3, FNIP2, FOLR1, FOS, FOXB2, FOXL1, FOXP1, FRAS1, FRMD6, FRRS1, FSTL1, FURIN, FZD6, FZD8, G2E3, GALC, GALNT2, GASK1B, GATA4,
GBF1, GCNT1, GCNT2, GDF6, GFPT2, GHR, GIGYF1, GJA5, GJB5, GLS, GMDS, GMPR, GNA12, GNA14, GNG12, GORAB, GOT1L1, GPER1, GPR22, GPR39, GPR88, GRAMD2B, GRB10, GRIA1, GRIK4,
GRIN2C, GRK5, GSE1, GTPBP10, GUCY1A1, GYG1, HBP1, HCN1, HEG1, HEMK2, HERPUD2, HIF1A, HINT1, HLTF, HMCN1, HMGA2, HOPX, HOXA1, HOXA3, HRH4, HSBP1, HSF2, HSF2BP, HUNK, ICOS,
ID2, IFT122, IGF1R, IGF2R, IGFBP3, IL12B, IL1R2, IL2, IL23R, IL6ST, IL7, IMPG2, INPP5A, INSIG1, INTS9, IPO5, IQCH, IRF2BPL, ITGB1, IYD, JAM3, JCAD, JOSD2, KAT2B, KAT6B,
KCNH7, KCNJ5, KCNK1, KCNS2, KIF16B, KIF26B, KIF6, KIFAP3, KLF7, KLHDC4, KLHL29, KLHL38, KRTAP5-4, LAMB1, LARS2, LBH, LBR, LCLAT1, LCMT1, LDAH, LDLRAD4, LGR6, LHFPL2, LIFR, LMO7,
LMOD2, LPAR3, LRGUK, LRIG1, LRRC10, LRRC2, LRRFIP1, LRRFIP2, LSM3, LSP1, LTA4H, LTBP1, LTN1, LUC7L, LY6E, LYZL1, MAB21L2, MAD2L1, MAEL, MAGI1, MAN1A1, MAP10, MAP2K4, MAP9, MARCHF3,
MB, MB21D2, MBNL1, MCF2L, MCFD2, MDC1, MDFIC, ME3, MED21, MED27, MGAT4A, MGAT5, MICAL2, MICAL3, MIGA1, MMP28, MMUT, MOGAT1, MPDZ, MPHOSPH6, MRPL39, MRPS33, MTERF1, MTSS1, MTUS2,
MYBPHL, MYCN, MYH10, MYL10, MYL7, MYLK3, MYOCD, MYOM2, MYZAP, NAB1, NAMPT, NANOG, NAV1, NBEA, NCAM1, NCEH1, NCOA1, NDFIP2, NDUFS7, NEDD4L, NENF, NFE2L2, NFIB, NFKB1, NFU1,
NIBAN1, NME7, NMUR2, NOCT, NOL4L, NOS1AP, NOXA1, NPR3, NR1H4, NR2E3, NRAP, NRP1, NRP2, NT5C1B, NTM, NTN4, NTPCR, NTSR1, NUAK1, NUAK2, NXT1, NYAP2, OLFML2B, OPCML, OPN4,
OPRM1, OR13J1, OSBPL10, OSBPL2, OSR1, OTUB2, OTUD4, OTUD6B, OXR1, P3H2, PALLD, PALM2AKAP2, PAM, PANK1, PANX1, PAQR8, PARD3, PARD3B, PARVG, PAWR, PCARE, PCDHGC4, PCNA, PCNX2, PCOLCE2,
PCSK5, PDE4B, PDE4D, PDE7B, PDE9A, PDIK1L, PDK4, PDLIM3, PDLIM5, PDZD2, PECAM1, PGAP3, PGBD5, PGM2, PHACTR2, PHLDA1, PHLDB2, PHOX2B, PINK1, PIP4K2A, PITPNM2, PKD1L2, PKDCC, PKP2, PLEK2,
PLEKHA6, PLEKHF2, PLN, PLPP3, PLPPR1, PMP22, PNMT, PNRC1, POFUT3, POPDC2, POPDC3, PPARG, PPARGC1A, PPAT, PPIL1, PPP1R12A, PPP1R16B, PPP1R3B, PPP2R2B, PPP2R5A, PRDM5, PRIM2, PRKAA2, PRKAG2, PRKCE,
PRKCI, PRKD1, PRSS22, PRSS27, PTHLH, PTN, PTPRG, PTPRK, PTPRQ, PTX3, PUM2, PUM3, RAB28, RABGAP1L, RAD51B, RALB, RANBP3, RAPGEF4, RAPGEF5, RAPH1, RASGEF1B, RASGRP3, RASL11B, RASSF6, RBFOX1,
RBM19, RBM20, RBM24, RBMS3, RBPJ, RBPMS, RCAN2, RD3, RDH14, RERE, RFTN1, RGS12, RGS6, RHOU, RIC1, RND1, RND3, RNF32, RNGTT, ROR1, RPL26, RPL29, RPL31, RRAS2, RSPO2,
RUBCNL, RYR2, S1PR1, SAMD8, SARS1, SASH1, SAYSD1, SBF2, SCARA3, SCMH1, SCN10A, SCRG1, SEM1, SEMA5A, SERTAD2, SETD6, SFI1, SFRP1, SGMS1, SH3BP5, SHB, SHISA6, SHROOM3, SHTN1, SIPA1L1,
SIPA1L2, SIPA1L3, SLA, SLAIN2, SLC16A1, SLC16A12, SLC1A3, SLC1A7, SLC22A1, SLC30A5, SLC35C1, SLC35F3, SLC38A2, SLC41A2, SLC46A2, SLC4A4, SLC66A2, SLC6A17, SLC6A6, SLC8A1, SLC9A4, SLCO3A1, SLIT2, SLTM, SMAD7,
SMARCAL1, SMOC2, SMU1, SMURF1, SNAPC3, SNCAIP, SNTG2, SNX10, SNX18, SNX29, SNX30, SORBS1, SORBS2, SORCS2, SOSTDC1, SP4, SPATS2L, SPHKAP, SPINK2, SPINT2, SPON1, SPSB1, SPTBN1, SRBD1, SRPK2,
SRRM1, ST3GAL2, STARD13, STARD4, STBD1, STIM2, STK39, STMN2, STMND1, STXBP6, SUCLA2, SUDS3, SULF2, SYN2, SYN3, SYNE2, SYTL2, TACC2, TAF3, TAMM41, TAP2, TAS2R1, TASP1, TBC1D30, TBC1D7,
TBC1D8, TBL1XR1, TBX18, TBX3, TBX5, TBXAS1, TCF7L2, TEKT4, TFAP2B, TFIP11, TG, TGFBR3, THBS2, THNSL1, TLCD4, TLE3, TLN2, TM9SF3, TM9SF4, TMEM163, TMEM185B, TMEM252, TMOD1, TMPRSS9, TNFAIP3,
TNFRSF21, TNFSF13B, TNNT2, TNS1, TNS3, TOGARAM2, TOM1L2, TPRA1, TRA2B, TRAP1, TRERF1, TRIB2, TRIM44, TRIM67, TRIQK, TRMT11, TSC22D1, TSHZ1, TSLIG2, TSPYL5, TTC29, TTLL11, TTLL7, TTPA, TWSG1,
TXLNB, UGDH, UNC13C, UNC5D, URGCP, USF1, USH1C, USP10, USP12, USP29, VASN, VCAM1, VLDLR, VMP1, VSNL1, WDFY3, WEE1, WNT16, WRNIP1, XRCC4, XXYLT1, YBEY, YPEL5, YTHDC1, ZC3H11A,
ZC3H7B, ZFAND3, ZFAT, ZFR, ZHX3, ZNF451, ZNF521, ZNF608, ZNF777, ZZZ3
